GO term: glycerol kinase activity
Species: Candidozyma auris
Database: Gene Ontology annotations
Description: Catalysis of the reaction: ATP + glycerol = sn-glycerol 3-phosphate + ADP + 2 H+.
Identifier: GO:0004370
Parent terms: is a kinase activity; is a phosphotransferase activity, alcohol group as acceptor
Aspect: molecular function
Evidence codes: IEA electronic annotation

Genes annotated directly (1):
- CJI97_004443: enables, IEA
